Organism: Homo sapiens
Source: miEAA, miRPathDB GO Biological process mature

microRNAs (5):
hsa-let-7b-5p hsa-miR-155-5p hsa-miR-16-5p hsa-miR-324-5p hsa-miR-410-3p

microRNA set: ncRNA transcription
